arcus senilis
Homo sapiens, Alliance of Genome Resources disease annotations

A corneal disease in which there is a deposition of phospholipid and cholesterol in the corneal stroma and anterior sclera.

Identifier: DOID:11342
Synonyms: Arcus Corneae; arcus of cornea; Corneal Arcus
Parent terms: is a corneal degeneration; is a Corneal Opacity
Evidence codes: IAGP association of genotype and phenotype

Associated genes (1):
- KERA (keratocan): implicated, IAGP PMID:10802664
